Compound: PD182095
Species: Homo sapiens
Database: Probes & Drugs

Targets (4):
- CYP11B1 (cytochrome P450 family 11 subfamily B member 1): cellular pActivity 8.17
- CYP11B2 (cytochrome P450 family 11 subfamily B member 2): cellular pActivity 8.07
- CYP17A1 (cytochrome P450 family 17 subfamily A member 1): biochemical pActivity 7.38
- CYP19A1 (cytochrome P450 family 19 subfamily A member 1): biochemical pActivity 6.03
